# hebp1

Organism: Homo sapiens
Source: Harmonizome dataset GeneRIF Biological Term Annotations
Set type: biological term
Association: gene-biological term associations from literature-supported statements describing functions of genes
Measurement: association by literature curation

heme binding protein 1. The full-length protein encoded by this gene is an intracellular tetrapyrrole-binding protein. This protein includes a natural chemoattractant peptide of 21 amino acids at the N-terminus, which is a natural ligand for formyl peptide receptor-like receptor 2 (FPRL2) and promotes calcium mobilization and chemotaxis in monocytes and dendritic cells. [provided by RefSeq, Jul 2008] (NCBI Entrez Gene Database, 50865)

Genes (3):
- CTSD (cathepsin D)
- FPR3 (formyl peptide receptor 3)
- HEBP1 (heme binding protein 1)
